Gene set: abnormal pulmonary artery morphology
Species: Mus musculus (genes given as human orthologs)
Database: Harmonizome dataset MPO Gene-Phenotype Associations
Description: any structural anomaly of the artery that arises from the right ventricle and conveys unaerated blood to the lungs (Mammalian Phenotype Ontology, MP_0000484)
Link: http://www.informatics.jax.org/searches/Phat.cgi?id=MP:0000484
Set type: phenotype
Association: gene-phenotype associations from phenotyping studies of knockout mice
Measurement: association by various assays depending on phenotype

Genes (42):
ADAM19, ADORA2A, BMPR2, CAV1, CAVIN2, CDO1, CITED2, CPLANE1, DDAH1, DNAH5, DYNC2H1, ELN, EPAS1, FGF10, FGFR2, FOXM1, FUZ, GJA5, HEY2, HIF3A, IFT88, JMJD6, KIF7, LOX, MGP,
NOS3, NPRL3, NRP1, NTF3, PLVAP, PTGER4, PTK7, RARB, RERE, RXRA, SHH, SLC6A4, TBC1D32, TGFB2, VEGFA, VEGFB, VIP
